# poly(C) RNA binding (GO:0017130)

Organism: Mus musculus
Source: miEAA, GO Annotations indirect mature

microRNAs (1):
mmu-miR-136-5p
